# negative regulation of B cell receptor signaling pathway

Organism: Macaca mulatta
Source: Gene Ontology annotations
Aspect: biological process
Evidence codes: IBA biological aspect of ancestor; IEA electronic annotation

Any process that stops, prevents, or reduces the frequency, rate or extent of signaling pathways initiated by the cross-linking of an antigen receptor on a B cell.

Genes annotated directly (3):
- CD72 (CD72 molecule): involved in, IBA; IEA
- LPXN (leupaxin): involved in, IBA; IEA
- CD22 (CD22 molecule): involved in, IBA; IEA

Genes annotated directly: involved in, IEA (5):
CD300A, FCRL3, GPS2, LYN, PTPN6

Identifier: GO:0050859
Synonyms: down regulation of B cell receptor signaling pathway; down-regulation of B cell receptor signaling pathway; downregulation of B cell receptor signaling pathway; negative regulation of B cell receptor signalling pathway; negative regulation of B lymphocyte receptor signaling pathway; negative regulation of B lymphocyte receptor signalling pathway
Parent terms: is a regulation of B cell receptor signaling pathway; is a negative regulation of antigen receptor-mediated signaling pathway
Regulates: negatively regulates B cell receptor signaling pathway
